# Generalized anhidrosis

Organism: Homo sapiens
Source: Human Phenotype Ontology gene annotations

Genes with this phenotype in their diseases (1):
- ITPR2 (inositol 1,4,5-trisphosphate receptor type 2): isolated anhidrosis with normal sweat glands (OMIM:106190, 5/5)

Identifier: HP:0007459
Synonyms: Generalised anhidrosis; Generalised anhydrosis; Generalised inability to sweat; Generalized anhydrosis; Generalized inability to sweat
Parent terms: is a Abnormality of skin adnexa physiology
